microRNA: hsa-miR-652-3p
Species: Homo sapiens
Database: ENCORI (starBase), predicted sites supported by Argonaute CLIP-seq

Targets (214):
AAK1, ABL1, AC132217.2, ACOX1, ACTN1, ACTR1B, ACVR2B, ADCY2, ADM2, ADPGK, AHNAK, AKAP13, ANXA6, AP3M2, ARHGEF6, ATG16L1, ATN1, ATP2B3, ATP2B4, ATP5IF1, ATP5MC2, ATRAID, AUTS2, BCL2L1, BCL2L2-PABPN1,
BSG, C1orf198, C5orf15, CAMSAP3, CAPZB, CARM1, CASP3, CCND2, CD93, CECR2, CERS2, CHD4, CHKB, CHMP3, CHST3, CLNS1A, CLTC, CMTM4, COX4I1, CRTC3, CSRP1, CTDSP2, CUL1, DAAM1, DDA1,
DPYSL2, DSEL, DSTN, E2F7, EEF1A2, EFHD2, EFR3A, EIF3B, EPHA2, ERGIC1, ETV1, EXOSC6, EXTL3, FAM222B, FAM32A, FAM3A, FASN, FBXL16, FLNB, FOSL2, FOXK1, FOXRED2, FRS2, FYTTD1, GGCX,
GMCL1, GNAS, GPR107, GTF2F1, GTPBP10, GTSE1, GUCD1, HEG1, HNRNPAB, HNRNPU, HOXA10, HOXA9, IFITM1, IGF2, IGF2BP2, ILF3, JCAD, KCTD10, KCTD2, KIAA1191, KLF9, KLHL17, KPNA6, KRAS, LARP4B,
LLGL1, LNPEP, LNPK, LONP2, LPGAT1, LRRC1, MAPKBP1, MBNL1, METTL9, MKI67, MTMR1, MYL9, NCK2, NDRG4, NDUFA10, NIN, NIPAL1, NLGN2, NPTN, NT5C3B, ODC1, OGFOD3, OTUD5, PABPN1, PARD6B,
PCSK1N, PDLIM2, PDLIM7, PGAM5, PIP5K1C, PKP4, PLXND1, PODXL, POFUT1, POLE, PPIL2, PPME1, PRKAR1A, PSD3, PTMS, R3HDM1, RANGAP1, RAPGEF1, RAPGEF5, RASD2, RELL1, RFLNB, RMND5A, RNF34, RPL28,
RRAGD, RTL8A, RTL8B, RTL8C, S100B, SACS, SAR1B, SCAMP4, SCD, SERTAD2, SGPL1, SH2B1, SH3BGRL3, SH3PXD2A, SKI, SLC1A2, SLC25A1, SLC26A1, SLC60A2, SLC7A1, SLMAP, SMAD3, SMARCB1, SMARCD2, SOX12,
SOX4, SPRED1, SRM, SRPRA, ST6GALNAC4, TAGLN2, TARBP2, TBL1X, TIGAR, TIMP3, TJAP1, TMEM184B, TMEM201, TMPPE, TNIP2, TNRC6A, TOR4A, TP53, TRAM2, TRIM35, TTC14, UBE2I, UBE3C, UVRAG, VEGFA,
VHL, YWHAH, ZBTB41, ZCCHC14, ZDHHC8, ZFAND5, ZFP36L1, ZFP36L2, ZNF584, ZNF595, ZNF608, ZNF714, ZNF765, ZNF770
